GO term: response to glucagon
Species: Canis lupus familiaris
Database: Gene Ontology annotations
Description: Any process that results in a change in state or activity of a cell or an organism (in terms of movement, secretion, enzyme production, gene expression, etc.) as a result of a glucagon stimulus.
Identifier: GO:0033762
Synonyms: response to glucagon stimulus
Parent terms: is a response to peptide hormone
Child terms with annotated genes: cellular response to glucagon stimulus (7)
Aspect: biological process
Evidence codes: IEA electronic annotation

Genes annotated directly (1):
- CRY1 (cryptochrome circadian regulator 1): involved in, IEA

Further genes annotated to more specific terms (7):
GLP1R PRKACA GLP2R GCGR PRKAR1A GNAS GCG
